Gene set: PKH2
Organism: Saccharomyces cerevisiae
Source: YeastEnrichr library PPI Hubs BioGRID 2018
Set type: interaction partners of the named gene

Genes (63):
MDM36 RVS161 VAM6 SRC1 SCH9 BUD4 RPT5 GSY2 DSN1 CLC1 HMT1 FRS1 TIM21 CSM3 NNF1 LSP1 ATG19 YPL077C RTR1 RSC6 POL31 NOP12 CDC28 CRZ1 ARA2
CCT6 GCD1 PKC1 HXT7 PKH2 FMP45 ISW1 RPP2B CCR4 MPT5 VPS27 LIA1 SHP1 SPT16 YPT7 BUG1 TIF2 SHQ1 BUD27 HEK2 PRS1 BRX1 MYO5 TOR1 RIM4
RDS2 HXT6 PAC10 DPC29 DRS1 CMK2 PKH1 JJJ3 ORC6 YAP3 DID4 PIL1 NKP1
